Organism: Homo sapiens
Source: miEAA, miRWalk GO mature

microRNAs (10):
hsa-miR-138-5p hsa-miR-335-5p hsa-miR-29a-3p hsa-miR-130b-3p hsa-let-7b-5p hsa-miR-148b-3p hsa-miR-155-5p hsa-miR-26b-5p hsa-miR-93-5p hsa-let-7e-5p

microRNA set: GO0034361 very low density lipoprotein particle
